microRNA: gga-miR-1717
Species: Gallus gallus
Database: miRDB v6.0
Method: targets predicted by MirTarget, scored from 50 to 100; a score above 80 is most likely real

Predicted targets, score 80 to 90 (46):
ABCB5, BBOX1, BLOC1S2, CCND3, CDK18, CNTD1, DUSP7, EPB41L3, ETS1, FAM124A, FAXC, GABRG2, GINS3, GSTK1, HIF1A, IQCE, ISL1, KCNH8, KIAA1549, MAGI3, MAP3K2, MAPT, MET, MGAT4C, MXD1,
NDST2, NSUN7, PARP11, PDE5A, PIK3IP1, RAB5B, RASSF9, RBM27, RDM1, RIC3, RIF1, SLC38A2, SLC7A11, SPTLC1, SYNRG, TBL1XR1, TLK1, TTBK2, UBE2H, VRK1, VSTM2A

Predicted targets, score 90 to 100 (29):
ADCYAP1, ARHGEF9, ASB14, C1QTNF2, CNOT7, CRIM1, EP300, GRM5, HELZ, INHBB, MCTP2, MGEA5, PPP3CA, PTPRS, RORA, SCAI, SEL1L, SLC39A8, SLC9A3, TAF5L, TCP11X2, TMEM47, TRABD2B, UACA, VGLL3,
YPEL5, YWHAQ, ZBTB38, ZFHX4

Transcript models since retired from RefSeq, score 80 or more (59):
XM_015279796, XM_015276975, XM_004941239, XM_015278887, XM_015279794, XM_015279846, XM_004940785, XM_015285922, XM_015288730, XM_015290688, XM_015290852, XM_015290847, XM_421376, XM_015283379, XM_015291527, XM_015291426, XM_015290848, XM_422162, XM_015276973, XM_015299346, XM_015289359, XM_015279847, XM_015278889, XM_015288724, XM_004941237,
XM_015279699, XM_015278888, XM_015299333, XM_015288734, XM_015279844, XM_015297011, XM_004941236, XM_015288634, XM_015283863, XM_015286508, XM_422601, XM_015299287, XM_015291427, XM_015290853, XM_015299330, XM_015279789, XM_015279848, XM_015283492, XM_015284671, XM_015299358, XM_015299356, XM_420631, XM_015290845, XM_004941238, XM_015295865,
XM_015282582, XM_422361, XM_015289788, XM_015300028, XM_420736, XM_015295103, XM_015298952, XM_015287398, XM_015300027
